# positive regulation of DNA damage response, signal transduction by p53 class mediator

Organism: Gallus gallus
Source: Gene Ontology annotations
Aspect: biological process
Evidence codes: IEA electronic annotation

Any process that activates, maintains or increases the rate of the cascade of processes induced by the cell cycle regulator phosphoprotein p53, or an equivalent protein, in response to the detection of DNA damage.

Genes annotated directly: involved in, IEA (9):
EEF1E1, ATM, PLA2R1, ING4, SPRED1, DDX5, ZNF385A, ATR, ANKRD1

Identifier: GO:0043517
Synonyms: positive regulation of p53 induced by DNA damage response; up regulation of DNA damage response, signal transduction by p53 class mediator; up-regulation of DNA damage response, signal transduction by p53 class mediator; upregulation of DNA damage response, signal transduction by p53 class mediator
Parent terms: is a regulation of DNA damage response, signal transduction by p53 class mediator; is a positive regulation of signal transduction by p53 class mediator
Regulates: positively regulates DNA damage response, signal transduction by p53 class mediator
